Compound: MCU-i4
Species: Homo sapiens
Database: Probes & Drugs

Targets (5):
- GAA (alpha glucosidase): biochemical pActivity 4.85
- FTL (ferritin light chain): biochemical pActivity 4.55
- MAPT (microtubule associated protein tau): biochemical pActivity 4.8
- TP53 (tumor protein p53): biochemical pActivity 4.85
- MICU1 (mitochondrial calcium uptake 1): inhibitor
